Organism: Homo sapiens
Source: Enrichr library Enrichr Users Contributed Lists 2020
Set type: gene lists contributed by users
Resource: https://maayanlab.cloud/Enrichr

Genes (974):
A2M AADACL2 AASDHPPT AATF ABCA1 ABCA13 ABHD12 ABI3BP ABTB2 ACAP2 ACER2 ACER3 ACTL9 ACVR2A ADAM10 ADAM29 ADAMTS1 ADAMTS16 ADAMTS5 ADAMTS7 ADAT3 ADCY9 ADORA3 AGA AGBL4
AJAP1 AK3 AKAP10 AKAP12 AKAP6 ALCAM ALDH1A3 ALDH3A1 ALG10 ALG10B ALK ALPK1 ANAPC1 ANGPT1 ANGPTL2 ANK2 ANKFY1 ANKRD10 ANKRD13D ANKRD16 ANKRD42 ANKRD7 AP1M2 AP1S3 APCS
APLP1 APOB APP ARHGAP19 ARHGEF7 ARID1B ARL15 ARL4A ARRDC3 ARRDC4 ASAP1 ASB7 ASCC3 ASCL2 ASPNAT ATE1 ATL2 ATP13A5 ATP2B1 ATP6V1D ATXN10 AURKC AUTS2 AVEN B3GALT2
B3GNT5 BAAT BACH1 BAMBI BARD1 BARHL1 BBS1 BBS9 BBX BCAT1 BCHE BCKDHB BCL11B BCL2L11 BEND5 BICD1 BLM BMP2 BMPR1B BNIP2 BPGM BRD3 BRMS1L BTBD3 C1GALT1
CACNA1E CAD CADM2 CALM1 CAMK2A CAMK2D CAMK4 CAMTA1 CAPN13 CAPN5 CARD14 CASP12 CATSPER1 CBLB CCDC121 CCDC42 CCDC50 CCDC6 CCDC70 CCDC85A CCDC90B CCKAR CCNB2 CCR5 CCR9
CCRL2 CCT6B CD2 CD6 CDAN1 CDC37 CDCA2 CDCA7L CDH11 CDH12 CDH13 CDH5 CDH7 CDH8 CDK14 CDKL4 CDKN2A CDKN2B CDNF CDRT4 CDYL2 CELSR1 CENPV CEP120 CETN1
CFTR CHL1 CHODL CHPT1 CHRM4 CHRNB3 CHSY1 CITED2 CKB CLCN1 CLDN8 CLEC2D CLEC2L CLINT1 CLIP4 CLN5 CLVS1 CMKLR1 CMTM8 CNGA1 CNGA3 CNIH3 CNKSR3 CNOT4 CNTN4
CNTNAP2 CNTNAP4 COBL COCH COL11A1 COL12A1 COL17A1 COL22A1 COL3A1 COL4A2 COL8A1 COPS8 COX10 COX7B2 COXFA4 CPNE8 CPZ CR2 CRIM1 CRISP1 CRK CSF2RB CSMD3 CSRNP3 CSTB
CTBP2 CTDSP2 CTNND2 CTTNBP2 CTXN3 CUEDC1 CUTA CYP11B1 CYP11B2 CYP1B1 CYP26A1 CYP26C1 CYTH4 CYYR1 DACH1 DACT2 DBF4 DCBLD2 DCC DDR2 DHCR7 DHRS7C DIO3 DIP2A DIP2B
DLC1 DLD DLG2 DLG5 DLX6 DNAJB9 DPPA4 DSCAML1 DSEL DST DUSP1 DUSP6 DUSP9 DYNC1H1 DYNC1I1 DYNLRB2 DYNLT3 E2F3 EBF1 EDEM1 EDEM3 EDIL3 EEF2K EFCAB10 EFCAB6
EFNA5 EFNB2 EFR3A EHHADH EID2 EIF2B1 EIF3B EIF4ENIF1 ELAC2 ELMO1 ELN ELOVL6 EMP1 ENKUR ENTPD4 EPHA1 EPHA5 EPHA6 EPHB1 EPHB6 EPM2A EPN2 ERBB4 ERC1 ESM1
ESR1 ESYT2 ETS1 ETV6 EYA4 FAH FAM114A2 FAM135B FAM168A FAM171A1 FAM180A FAM181B FAM53B FAT4 FBN2 FBXL14 FBXL3 FCHO2 FERMT2 FICD FILIP1L FLRT2 FMO4 FNDC1 FNDC3A
FOSL2 FOXB1 FOXG1 FOXK1 FOXO1 FOXP2 FOXQ1 FREM1 FRK FRMD4A FZD1 G2E3 GABBR2 GABRP GAL3ST1 GATA3 GBE1 GCNT1 GDAP1 GDPD5 GLI2 GLUL GNA14 GNAI1 GNAO1
GNAT3 GNAZ GNG2 GNPDA2 GOLGA4 GOLIM4 GORAB GPAM GPM6A GREM1 GREM2 GRIA1 GRIK1 GRIK2 GRIK4 GRM3 GRM7 GSTM1 GSTM5 GTF2A1 GTF2I GUCA1B GULP1 HACE1 HAS2
HDHD2 HDLBP HEATR5B HECTD1 HEMK2 HEPACAM2 HGF HHAT HIC1 HK1 HK3 HMBOX1 HMCN1 HNF4G HNRNPA3 HOXA1 HRH4 HS3ST1 HS3ST2 HS3ST3A1 HS3ST3B1 HS3ST5 HS6ST2 HSBP1 HSD17B2
HSPH1 HUS1 HUS1B HYI ICA1 IER3IP1 IER5 IFIT1 IFIT1B IFT38 IGF1R IGHMBP2 IL17C IL1B IL1R1 IL1RAPL1 IL36R INPP4B INSR IPMK IPO8 IRAK1BP1 IRX6 ITGB5 ITGB6
ITPK1 ITPRIP JAG1 JAKMIP2 JUND KCNB2 KCND2 KCNH1 KCNJ12 KCNJ18 KCNJ5 KCNMA1 KCNQ5 KCNT2 KCNV1 KCTD12 KCTD16 KCTD8 KDM6B KHDRBS2 KHDRBS3 KIF21A KIF22 KIF26A KIF26B
KIF7 KIFC3 KIRREL3 KLF12 KLF7 KLHL17 KRT5 KRT78 KRTAP12-2 KRTAP12-3 KRTAP20-2 KRTAP5-10 KRTAP5-2 KRTAP5-5 KRTAP5-7 KRTAP8-1 KYNU LAMA2 LAMC1 LAMC2 LATS1 LBH LBX1 LCLAT1 LCN6
LDLRAD3 LEKR1 LGSN LIPI LIPK LMBRD1 LMF2 LMO1 LMO7 LMX1A LNPEP LOXL4 LPAR5 LPIN1 LPIN2 LPXN LRCH1 LRFN2 LRGUK LRP12 LRRC4C LRRC52 LRRFIP1 LRRIQ3 LRRN3
LRRTM4 LSM6 LTBP1 LTBP2 LY6H LYZL1 LYZL2 MACC1 MAGOH MAN2A1 MANEA MAP3K4 MAP3K9 MAPRE1 MARK2 MASP1 MCHR1 MCTP2 MDFIC MDGA2 MECOM MED27 MEF2A MEIS1 MGA
MGAM MGAT4A MGAT4C MGLL MGST1 MIAT MIR137 MIR148A MIR155 MIR195 MIR210 MIR23A MIR302B MIR335 MIR346 MIR383 MIR410 MIR423 MIR488 MIR708 MIR744 MIR873 MITD1 MKI67 MKKS
MKLN1 MOAP1 MON1B MPDZ MPZL1 MREG MRGPRD MRPL11 MRPL33 MRPS10 MRPS14 MSRB3 MTPN MTX2 MUC4 MXD4 MYCN MYH13 MYH4 MYO1B MYO5B MYO7A NAV2 NCAM2 NCK2
NCOR1 NDEL1 NDFIP2 NDST3 NDST4 NDUFS4 NECAP1 NFAT5 NFIX NHLRC3 NIPA2 NIPAL4 NIPSNAP3A NIPSNAP3B NKX2-4 NKX3-1 NMBR NMNAT2 NMNAT3 NMRAL1 NMT2 NOVA1 NOX3 NPAS3 NPBWR1
NPVF NR2C2 NR2F2 NRG1 NRG3 NRGN NRIP1 NRN1 NRP1 NRSN1 NSUN3 NTF3 NTN1 NUBPL NUCB2 NUDT12 NUP160 NUPR1 OLFM3 OLFM4 OPA1 OPALIN OPRM1 OSBPL5 OSR1
OSTF1 OSTN OTC OXR1 PABPC4L PAK1IP1 PAPOLA PAPOLB PAPPA2 PAPSS1 PAQR9 PAX2 PCDH10 PCDH15 PCDH18 PCDH19 PCDH8 PCDH9 PCGF5 PCGF6 PCLO PCMTD1 PCSK5 PCSK6 PDC
PDE10A PDE6A PDGFRA PDLIM1 PDYN PDZRN3 PENK PEX5L PFAS PFDN4 PFKFB3 PFN2 PGGT1B PGK2 PGS1 PHEX PHF1 PHLDA2 PHTF2 PIAS2 PICK1 PIK3C3 PIK3CG PITPNM3 PITX2
PJA2 PKHD1 PKP2 PLA2G4A PLCB1 PLCL1 PLEKHB1 PLEKHB2 PLEKHF1 PLEKHF2 PLK2 PLS1 PLSCR1 PLXNC1 POC1B PODXL POLL POLR3K POP7 PPARGC1B PPP1R9A PPP2R2B PPP2R5C PPWD1 PRELID2
PRG4 PRICKLE1 PRIM2 PRKCQ PRKD1 PROX1 PRR5L PRRC1 PSD3 PSMD7 PTCD2 PTCHD3 PTGES3 PTN PTPRB PTPRD PTPRN2 PTPRT PTPRZ1 PWWP2B PXDN RAB20 RAB3C RABGAP1L RAC2
RAG2 RALGPS2 RALYL RANBP17 RARG RASA1 RASGRP3 RB1CC1 RBKS RBL2 RBM26 RBM6 RBMS3 RCE1 RCSD1 RCVRN REEP3 RERG REV1 RFC3 RFK RFX6 RGS17 RHOBTB3 RIMS1
RIOK2 RIT2 RLN3 RNF217 RNFT2 ROBO1 ROBO2 RORB RP1 RPL10L RPTOR RTN3 RUNX2 RYR3 SAMD9L SAP30BP SCFD1 SCGB3A2 SCO1 SCO2 SCYL3 SDC2 SDCCAG8 SDK1 SEC11A
SEC23A SEC23IP SEC24B SEL1L SEMA4C SESN2 SETD2 SETMAR SF3B2 SF3B5 SFXN3 SH3GL3 SHANK2 SHISA6 SIGLEC1 SIGLEC24P SIGLECL1 SIPA1L3 SIRPA SIRT3 SIVA1 SLAIN1 SLC10A2 SLC10A4 SLC15A5
SLC19A1 SLC1A2 SLC20A1 SLC22A12 SLC25A13 SLC25A21 SLC25A37 SLC26A4 SLC26A5 SLC29A4 SLC2A10 SLC2A13 SLC30A10 SLC35B4 SLC35E4 SLC35F1 SLC38A11 SLC39A10 SLC43A2 SLC4A10 SLC5A7 SLC6A15 SLC7A11 SLC7A14 SLC7A8
SLC9A7 SLC9A8 SLC9A9 SLIT1 SLIT3 SMAD4 SMAP1 SMG7 SMO SMYD3 SNAP25 SNTG1 SNTG2 SNURF SNX16 SNX29 SNX29P2 SNX4 SOBP SOCS3 SORCS1 SORCS3 SOX1 SOX14 SOX5
SOX6 SP5 SPA17 SPACA3 SPATA19 SPDEF SPRY2 SRD5A2 SST ST18 ST3GAL1 ST6GAL2 ST6GALNAC5 ST8SIA5 STAG2 STAU2 STEAP1 STEAP1B STK17B STMN4 STRAP STRN STXBP6 SUCLA2 SULF1
SV2B SYNPO SYT9 TAB2 TAC1 TAF1B TANC1 TATDN1 TBC1D22A TBC1D2B TBC1D30 TBPL1 TCF7L2 TDRD12 TDRD3 TEC TEF TFB1M TGFBR2 TGIF1 TH THAP7 THSD7A TLE4 TLR4
TLX1 TMEM131 TMEM139 TMEM161B TMEM182 TMEM196 TMEM218 TMEM220 TMEM229A TMEM45A TMEM60 TMEM74 TMPO TMPRSS6 TMSB10 TMTC2 TNR TOP3A TOX TOX3 TPH1 TPK1 TPST1 TRA2B TRAM2
TRIM24 TRIM31 TRIM32 TRIM52 TRIML1 TRPA1 TRPM6 TRPV3 TSC22D2 TSGA10 TSGA13 TSHZ3 TSPAN33 TSPYL1 TSPYL6 TTC7B TUBGCP4 TWIST2 TXLNB UBD UBE2E2 UBE2G1 UBQLN2 UMPS UNC119
UNC5D UNCX USP20 USP3 USP53 UTRN VAV3 VCL VCPIP1 VGLL3 VIT VPS13C VPS8 VSTM2B VTI1A VWC2 VWCE VWDE WASF2 WDR27 WDR36 WDR5 WDR89 WDSUB1 WEE1
WLS WSCD1 WWC1 XDH XKR4 XPOT XPR1 XRN1 ZAP70 ZC3H13 ZC3H7A ZDBF2 ZDHHC24 ZEB2 ZFAND3 ZFAT ZFHX4 ZFP64 ZFPM2 ZKSCAN2 ZMIZ1 ZMYM6 ZSWIM4 ZWINT

Gene list: proteins resulting from co-IP
